Phenotype: Rectal abscess
Species: Homo sapiens
Database: Human Phenotype Ontology gene annotations
Description: A collection of pus in the area of the rectum.
Identifier: HP:0005224
Synonyms: Perirectal abscess
Parent terms: is a Abnormal rectum morphology; is a Abscess

Genes with this phenotype in their diseases (10):
- CYBA (cytochrome b-245 alpha chain): granulomatous disease, chronic, autosomal recessive, cytochrome b-negative (OMIM:233690)
- CYBB (cytochrome b-245 beta chain): granulomatous disease, chronic, X-linked (OMIM:306400)
- IGHM (immunoglobulin heavy constant mu): autosomal recessive agammaglobulinemia 1 (OMIM:601495, 1/7)
- ITGB2 (integrin subunit beta 2): leukocyte adhesion deficiency 1 (OMIM:116920)
- NCF1 (neutrophil cytosolic factor 1): granulomatous disease, chronic, autosomal recessive, cytochrome b-positive, type 1 (OMIM:233700)
- NCF2 (neutrophil cytosolic factor 2): granulomatous disease, chronic, autosomal recessive, cytochrome b-positive, type 2 (OMIM:233710)
- PI4KA (phosphatidylinositol 4-kinase alpha): Combined immunodeficiency-multiple intestinal atresia (ORPHA:436252, occasional)
- RAC2 (Rac family small GTPase 2): neutrophil immunodeficiency syndrome (OMIM:608203, 1/1)
- TTC7A (tetratricopeptide repeat domain 7A): Combined immunodeficiency-multiple intestinal atresia (ORPHA:436252, occasional)
- VANGL1 (VANGL planar cell polarity protein 1): familial caudal dysgenesis (OMIM:600145)
